# cardiac myofibril assembly

Organism: Homo sapiens
Source: Gene Ontology annotations
Aspect: biological process
Evidence codes: IBA biological aspect of ancestor; IEA electronic annotation; IMP mutant phenotype; ISS sequence or structural similarity; NAS non-traceable author statement

The process whose specific outcome is the progression of the cardiac myofibril over time, from its formation to the mature structure. A cardiac myofibril is a myofibril specific to cardiac muscle cells.

Genes annotated directly (11):
- PDGFRB (platelet derived growth factor receptor beta): involved in, ISS; IEA
- CSRP3 (cysteine and glycine rich protein 3): involved in, IEA; ISS PMID:12507422
- ACTC1 (actin alpha cardiac muscle 1): involved in, ISS
- MYL2 (myosin light chain 2): involved in, ISS
- FHOD3 (formin homology 2 domain containing 3): involved in, IBA
- MYLK3 (myosin light chain kinase 3): involved in, ISS; IBA; IEA
- ADPRHL1 (ADP-ribosylhydrolase like 1): involved in, ISS
- PDGFRA (platelet derived growth factor receptor alpha): involved in, ISS; IEA
- OBSL1 (obscurin like cytoskeletal adaptor 1): involved in, NAS PMID:17289344
- TCAP (titin-cap): involved in, NAS PMID:16407954; IMP PMID:9817758; IBA
- TTN (titin): involved in, IMP PMID:11846417; NAS PMID:16407954; IMP PMID:9817758; IEA

Complexes and other annotated entities (1):
- Titin-Telethonin complex: involved in, NAS PMID:16407954

Further genes annotated to more specific terms (4):
- NEB (nebulin)
- NEBL (nebulette)
- NRAP (nebulin related anchoring protein)
- PROX1 (prospero homeobox 1)

Identifier: GO:0055003
Synonyms: cardiac myofibril development; cardiac myofibril morphogenesis
Parent terms: is a myofibril assembly; part of cardiac muscle cell development
Child terms with annotated genes: ventricular cardiac myofibril assembly (1); cardiac muscle thin filament assembly (3)
